microRNA set: GO0046425 regulation of jak stat cascade
Species: Homo sapiens
Database: miEAA, miRWalk GO mature

microRNAs (6):
hsa-let-7b-5p, hsa-let-7c-5p, hsa-miR-16-5p, hsa-miR-194-5p, hsa-miR-7-5p, hsa-miR-92a-3p
